Experiment (factor, cell type, genome): CUX1 K562 HG19
Species: Homo sapiens
Database: ChEA3, ENCODE ChIP-seq library
Content: genes bound by the factor in one ENCODE ChIP-seq experiment

Putative targets (1828):
AAMP, AASDH, ABCA17P, ABCA2, ABCD4, ABCE1, ABHD2, ABHD5, ABITRAM, ABR, ACAD11, ACAT1, ACIN1, ACOT13, ACP2, ACTB, ACTR3, ACTR3C, ACTR6, ADAR, ADAT2, ADK, ADPRS, ADSL, AFG2A,
AFMID, AGK, AGPAT5, AIG1, AK9, AKAP8, AKAP8L, AKIP1, AKIRIN1, ALAD, ALDH1B1, ALDOA, ALG10, ALG13, ALG2, ALG6, ALKBH6, ALKBH7, AMACR, AMN1, ANAPC10, ANAPC2, ANGEL2, ANKMY2, ANKRD18DP,
ANKRD26, ANKRD31, ANKRD46, ANKS3, ANKZF1, ANP32B, ANTKMT, AP3B1, AP3M2, AP4E1, APAF1, APEX1, APEX2, APH1A, APLNR, APOL6, APOOL, AQP8, AQR, AREL1, ARFIP2, ARFRP1, ARG2, ARHGDIA, ARHGEF6,
ARL3, ARL6IP5, ARNT, ARPC1A, ARPC3, ASNSD1, ASPSCR1, ATAD1, ATAD2, ATE1, ATF4, ATF6, ATG13, ATG9A, ATL2, ATN1, ATP2B4, ATP5F1C, ATP5MC3, ATP5MF, ATP5MF-PTCD1, ATP5PD, ATP6V0B, ATP6V0E1, ATP6V1G2,
ATP6V1H, ATP7A, ATPAF2, ATXN2L, AURKAIP1, AVPI1, B2M, B3GALT4, B4GALNT1, B4GALT3, B4GALT7, BABAM2, BAK1, BATF2, BAZ2B, BBS1, BBS10, BBS12, BBS5, BCAP29, BCAS2, BCAT2, BCCIP, BCL10, BCL2,
BCL2A1, BCL2L12, BCL2L13, BCL6, BCLAF1, BCRP2, BCS1L, BDP1, BIRC2, BIRC6, BLOC1S3, BLZF1, BMP10, BMS1P4, BNIP1, BORCS5, BPNT1, BRCA1, BRD3OS, BRIP1, BRMS1, BST2, BTBD1, BTBD8, BTK,
BTN3A2, BUB1B, BUD31, BYSL, C1D, C1RL, C2CD5, C3AR1, C5AR1, CA8, CAB39, CAB39L, CALB1, CALCOCO1, CALHM5, CALML4, CALR, CAPNS1, CAPRIN1, CASP2, CASP8AP2, CAVIN1, CAVIN2, CBLL1, CBX5,
CC2D1B, CCAR2, CCDC12, CCDC149, CCDC159, CCDC163, CCDC24, CCDC28B, CCDC34, CCDC50, CCDC57, CCDC61, CCDC66, CCDC8, CCDC82, CCDC9, CCDC90B, CCNA2, CCNG1, CCPG1, CCRL2, CCT4, CCT5, CD300A, CD3D,
CD46, CD68, CD80, CD83, CDC123, CDC25B, CDC26, CDC27, CDC37, CDC42, CDC42SE1, CDC73, CDCA2, CDCA5, CDK11A, CDK11B, CDK2AP2, CDKL3, CDKL4, CDKL5, CDKN1B, CDKN2AIP, CEBPB, CEBPZ, CENATAC,
CENPE, CENPK, CENPM, CENPP, CEP164, CEP290, CEP44, CEP63, CERS5, CES2, CFAP184, CFAP52, CFAP57, CFL1P1, CGGBP1, CGRRF1, CHAC1, CHCHD1, CHCHD2, CHD9, CHMP3, CHMP4A, CHMP4C, CHST11, CIAO1,
CIAO2A, CIAO2B, CIAO3, CIMAP1C, CIRSR, CISD1, CKAP5, CLCN6, CLDN12, CLEC16A, CLNS1A, CLPB, CLSTN1, CLTC, CMTR1, CNIH4, CNOT2, CNPY2, CNPY3, CNPY4, CNST, COA5, COA8, COASY, COG3,
COG8, COMMD1, COMMD3, COMMD3-BMI1, COMTD1, COPA, COPS2, COPS4, COPS5, COPS7B, COQ10A, COQ5, COQ8B, CORO7, CORO7-PAM16, COX10, COX16, COX19, COX5B, COX6B1, CPNE1, CPPED1, CPSF1, CRCP, CREB3L1,
CREB3L4, CRK, CRLF3, CRTC2, CRYZ, CRYZL1, CSF1, CSF2RB, CSKMT, CSPP1, CSRNP2, CTDNEP1, CTNNBL1, CTU2, CUEDC2, CUL4A, CUL7, CWC25, CWF19L1, CWF19L2, CXCL8, CXXC1P1, CYB561A3, CYB561D1, CYB5B,
CYB5D2, CYB5R5, CYLD, CYP3A43, DAB2, DAGLB, DANCR, DARS2, DCAF10, DCAF12, DCAF13, DCAF5, DCAF8, DCDC1, DCTN1, DCTN6, DCTPP1, DDOST, DDX18, DDX19B, DDX20, DDX28, DDX46, DDX47, DDX50,
DDX51, DEPDC1B, DEPDC4, DERA, DGAT2, DGAT2L6, DGCR6, DGCR6L, DHCR7, DHRS1, DHRS7B, DHTKD1, DHX29, DHX34, DHX38, DHX57, DHX8, DIAPH3, DIS3, DIXDC1, DLAT, DLEU1, DLG1, DLGAP5, DMAP1,
DNA2, DNAAF11, DNAI7, DNAJA2, DNAJB1, DNAJB4, DNAJC11, DNAJC14, DNAJC17, DNAJC18, DNAJC2, DNAJC24, DNAJC27, DNAJC27-AS1, DNAJC28, DNAJC4, DNASE2, DNM1L, DNMT1, DNTTIP1, DOP1A, DPAGT1, DPF3, DPH1, DPH3,
DPP3, DPY19L2P3, DRAM2, DRAP1, DRG2, DSC2, DSCC1, DSCR4, DSCR8, DSN1, DTD1, DUS1L, DUSP10, DUSP11, DUSP12, DUSP13B, DYM, DYNC1I2, DYNC2I1, DYNLT2, DYNLT2B, DZIP1L, DZIP3, E2F6, E2F8,
E4F1, EAF1, EARS2, ECE2, ECH1, ECI1, ECM1, ECSIT, EDC4, EEF1E1, EFCAB11, EFHD1, EGFL7, EHD1, EHD2, EI24, EID2B, EIF1AD, EIF2A, EIF2B1, EIF2B3, EIF2B4, EIF2D, EIF2S1, EIF3E,
EIF4A1, EIF4A2, EIF4E2, EIF4EBP3, EIF4ENIF1, EIF4G2, EIF5A, EIF5B, EIF6, ELMOD3, ELOVL6, ELP1, ELP2, EMC3, EMC4, EME2, EMG1, ENTPD7, EPN1, EPOR, EPRS1, ERAP1, ERBIN, ERCC5, ERVFRD-1,
ESS2, ETFDH, ETFRF1, ETV1, EVI2B, EXD1, EXD3, EXO1, EXOC2, EXOSC10, EXOSC4, EXOSC5, F8, FABP5P3, FADD, FADS1, FAF2, FAM111A, FAM114A2, FAM120B, FAM32A, FAM86FP, FAM8A1, FAN1, FANCB,
FANCM, FARS2, FASN, FASTK, FBF1, FBL, FBXL12, FBXL8, FBXL9P, FBXO22, FBXO31, FBXO34, FBXO46, FBXO48, FBXO6, FBXO7, FBXW11, FBXW8, FCHO2, FDXACB1, FER, FERMT3, FHOD1, FIBP, FIG4,
FKBPL, FLT3LG, FNBP4, FNTB, FOS, FOSL1, FOXJ3, FOXRED1, FRG1, FRG1BP, FTL, FURIN, FYB1, FYCO1, G6PC3, GABPA, GABPB2, GABRE, GADD45A, GALE, GALK2, GALM, GALT, GAPVD1, GATAD1,
GATB, GATC, GBA1, GCDH, GDF15, GDI2, GEMIN4, GEMIN5, GEMIN8P4, GFI1B, GFM1, GFOD3P, GGA2, GGCT, GGNBP1, GHITM, GHRL, GINS1, GINS2, GINS3, GJC3, GLE1, GLRX, GLRX3, GMPPB,
GNL2, GOLGA1, GOLGA4, GOLGB1, GOLPH3, GOLPH3L, GORASP1, GOSR2, GOT1, GOT2, GP6, GPAM, GPATCH1, GPATCH4, GPCPD1, GPI, GPR21, GRPEL1, GRWD1, GSR, GSTA4, GSTCD, GTF2E1, GTF2H3, GTF3C3,
GTPBP3, GTPBP4, GTSF1, GUSBP11, H1-4, H2AC12, H2BC17, H3-3B, H3C10, H3C12, H4C1, H4C3, HADHA, HADHB, HAT1, HAX1, HBBP1, HBD, HBP1, HBS1L, HEATR1, HELB, HELQ, HEMK1, HEPH,
HEXIM2, HIBADH, HINT1, HINT3, HIRIP3, HLA-E, HMGCL, HMGCS1, HMGXB3, HNMT, HNRNPA1L2, HNRNPAB, HNRNPD, HNRNPR, HNRNPUL1, HOXB4, HOXC10, HOXC9, HPS1, HPS5, HPS6, HRC, HSBP1, HSCB, HSF2BP,
HSPA5, HSPH1, HTT-AS, HYKK, IBA57, ICAM1, IER2, IER3, IER3IP1, IFI16, IFI27, IFITM2, IFITM3, IFT38, IFT56, IFT70A, IFT80, IGBP1, IGHMBP2, IKZF4, IL4I1, INHA, INO80D, INSIG1, INTS12,
INTS4, INTS5, INTU, IPO13, IPO7, IPPK, IQCC, IRAG1-AS1, IRAK1BP1, ISG20, ITFG2, ITIH4, JADE1, JMJD4, JRK, JTB, JUNB, KAT6B, KAT7, KAT8, KAZALD1, KBTBD3, KBTBD6, KCTD18, KCTD20,
KCTD21, KCTD6, KEL, KGD4, KIAA1143, KIAA1191, KIF15, KIF18B, KIF22, KIF9, KIFBP, KIN, KLC4, KLF1, KLHDC1, KLHDC4, KLHL18, KLHL8, KLK10, KPNA2, KPNA3, KPNA6, KPNB1, KRAS, KRR1,
KRT19, KRT222, KRT8, KRTCAP2, LACTB, LAMTOR5, LAPTM4B, LARS1, LBR, LBX2, LDHB, LENG1, LEO1, LIG3, LIN9, LINC00200, LINC00254, LINC00466, LINC00471, LINC00921, LINC01530, LINC01816, LIPG, LIPH, LMAN1,
LMBRD2, LMNB1, LMO1, LMO4, LMTK2, LOH12CR2, LPIN3, LRCH3, LRCH4, LRGUK, LRR1, LRRC27, LRRC40, LRRC56, LRRC59, LUC7L, LYPLAL1, LYSMD1, LZTR1, M6PR, MALAT1, MAML2, MAML3, MAN2C1, MANBAL,
MAP1LC3B, MAP3K5, MAP4, MAPK8IP1, MAPK8IP3, MAPKAP1, MARCHF3, MAT2A, MBD2, MBIP, MBTPS2, MCM8, MCTS1, MDM4, MDP1, ME1, MED10, MED15, MED18, MED19, MED20, MED29, MED4, MEF2A, MEGF8,
MEIS2, MEPCE, METAP2, METTL1, METTL14, METTL25B, METTL6, METTL9, MFAP1, MFAP3, MFN1, MIB2, MID1IP1, MIEF1, MIEF2, MIEN1, MIIP, MIMS1, MIOS, MIR1181, MIR1207, MIR1208, MIR1265, MIR1288, MIR1307,
MIR147B, MIR148A, MIR17, MIR17HG, MIR1908, MIR2110, MIR3160-1, MIR3188, MIR3190, MIR3191, MIR330, MIR3610, MIR3649, MIR3678, MIR3928, MIR4256, MIR4515, MIR4519, MIR4646, MIR4690, MIR4703, MIR4706, MIR4741, MIR591, MIR626,
MIR658, MIR933, MIRLET7BHG, MKNK1, MKNK2, MKRN1, MKS1, MLF1, MLLT11, MMAB, MMACHC, MMP19, MNAT1, MOCOS, MON1B, MORC3, MORF4L2, MORN2, MOSPD1, MOSPD3, MPC1, MPHOSPH10, MPV17L2, MPZL3, MRPL1,
MRPL16, MRPL2, MRPL20, MRPL21, MRPL3, MRPL37, MRPL38, MRPL39, MRPL43, MRPL53, MRPL58, MRPL9, MRPS14, MRPS16, MRPS17, MRPS18C, MRPS2, MRPS21, MRPS25, MRPS26, MRPS34, MRPS35, MRPS5, MRS2, MS4A3,
MSANTD4, MSMO1, MT2A, MTCH2, MTERF3, MTERF4, MTF2, MTHFR, MTIF3, MTMR11, MTMR2, MTMR6, MTREX, MUS81, MYLK-AS1, MYO18A, N4BP2L2, NAA38, NADK2, NAGLU, NASP, NBR2, NCAPD3, NCAPH, NCEH1,
NCF4, NCOA5, NCOR1, NDUFA1, NDUFA10, NDUFA11, NDUFA5, NDUFA6, NDUFAB1, NDUFAF1, NDUFB1, NDUFB10, NDUFB7, NDUFB9, NDUFS8, NDUFV3, NECAP2, NEDD1, NEDD4, NELFA, NEURL3, NFKBIB, NFKBIL1, NFKBIZ, NFU1,
NFX1, NFYB, NGDN, NHP2, NIF3L1, NIFK, NIPAL3, NKAPP1, NKIRAS1, NLE1, NME6, NME7, NOB1, NOC4L, NOL11, NOL8, NOSIP, NOXA1, NPAT, NPLOC4, NR1D1, NR1H2, NR2C1, NR2C2AP, NRBF2,
NRM, NRN1L, NRTN, NSL1, NSMCE1, NSMCE2, NSUN5, NSUN6, NT5C, NT5DC1, NUBP2, NUCLEOLIN, NUDT21, NUDT22, NUDT5, NUDT6, NUDT9, NUF2, NUP214, NUP42, NUP54, NUP62CL, NXPE1, OAZ1, OCEL1,
OCIAD1, OCRL, OGDH, OGFOD1, OPA1, OR2L13, OS9, OSBPL3, OSGEP, OSGEPL1, OSR2, OTUD3, OTUD6B, OVCA2, OXA1L, OXTR, P4HA1, PABIR2, PABIR3, PABPC1, PAFAH1B3, PAFAH2, PAK1IP1, PAK6, PALB2,
PALMD, PAN2, PANK2, PANX1, PARL, PARP1, PARS2, PBLD, PCBD1, PCF11, PCGF1, PCID2, PCIF1, PCLAF, PCSK9, PDCD10, PDCD6IP, PDE4A, PDLIM7, PDS5B, PDSS2, PDZD9, PECAM1, PET117, PEX11G,
PEX3, PFDN4, PGBD4, PGLS, PGS1, PHACTR2, PHB1, PHB2, PHC3, PHF13, PHF14, PHF21A, PHOSPHO2, PICK1, PIERCE2, PIGB, PIGG, PIGK, PIGL, PIGM, PIGT, PIGY, PIH1D1, PKIG, PKM,
PKN3, PLEKHF2, PLK4, PLPP6, PLRG1, PLSCR1, PMEL, PML, PMM2, PMPCB, PMS2P4, PMVK, PNRC1, POC1B, POC1B-GALNT4, POFUT3, POLA2, POLD3, POLE3, POLI, POLQ, POLR1B, POLR1C, POLR1F, POLR1G,
POLR1H, POLR2C, POLR2G, POLR2H, POLR2J4, POLR3B, POMT1, POR, POU2F1, PPIG, PPIH, PPIL1, PPIL4, PPP1R13L, PPP1R15A, PPP1R8, PPP2R3B, PPWD1, PRDM1, PRIM1, PRKAB2, PRKCSH, PRMT7, PRPF18, PRPF19,
PRPF31, PRPF4, PRPSAP1, PRR11, PRR13, PRR19, PSAP, PSENEN, PSIP1, PSMA4, PSMA5, PSMB4, PSMB6, PSMB7, PSMC1, PSMC5, PSMD11, PSMD13, PSMD14, PSMD4, PSMG1, PSMG4, PSRC1, PTCD1, PTDSS2,
PTGES, PTK2B, PTPN11, PTPN4, PTPN6, PTRH1, PTS, PUM1, PUS1, PUS3, PWWP2A, PYCR2, PYGO2, PYROXD2, RAB2B, RAB30, RAB8A, RABGGTA, RABGGTB, RABL3, RAD18, RAD21, RAD21-AS1, RAD51, RAD51AP1,
RAD51B, RAD52, RAD54L, RAD9B, RALA, RANBP6, RARS1, RASA1, RASAL1, RASAL2, RB1, RB1CC1, RBBP8, RBM12, RBM19, RBM23, RBM26-AS1, RBM27, RBM28, RBM33, RBM34, RBM45, RBM48, RBM5, RBM6,
RBMX, RBP5, RBSN, REEP5, REL, RETSAT, RFC1, RFESD, RFXANK, RHBDD2, RIF1, RILP, RILPL2, RING1, RINT1, RIOK2, RIPK2, RMDN1, RMND1, RMND5B, RMRP, RNASEH1, RNASEH1-DT, RNASET2, RNF113A,
RNF125, RNF138, RNF141, RNF166, RNF168, RNF185, RNF216, RNF216P1, RNF43, RNF6, RNF7, RNF8, RNMT, RNU11, RPF2, RPIA, RPL13A, RPL13AP5, RPL26L1, RPL30, RPL35, RPL36, RPL36A, RPL36A-HNRNPH2, RPL38,
RPL39, RPL6, RPL7, RPL7L1, RPLP0, RPP14, RPP38, RPPH1, RPRD1A, RPS15, RPS21, RPS24, RPS26, RPS6KC1, RRM1, RRN3, RRP1, RRP12, RRS1, RSAD1, RSF1, RSPH3, RSRC2, RTN4, RUBCN,
RWDD2B, RWDD3, S100A1, S100P, SAAL1, SACK1A, SACK1D, SAFB, SAFB2, SAGE1, SAMD13, SAR1A, SARAF, SARS1, SART1, SASS6, SBDSP1, SCAMP1, SCAMP2, SCAND2P, SCARNA10, SCARNA2, SCG3, SCNM1, SCRN2,
SCRN3, SDAD1, SDCBP, SDCCAG8, SDF2, SDF2L1, SDHB, SDR39U1, SDSL, SEC11A, SEC13, SEC14L1, SEC22B, SEC31A, SECISBP2L, SELENOP, SELENOW, SELPLG, SEM1, SEPHS2, SERPINB9, SERPINF1, SERPINI1, SETD1A, SETD4,
SETDB1, SETMAR, SF3A3, SF3B4, SFR1, SFSWAP, SFT2D3, SFXN5, SGF29, SH2D3A, SH3BGR, SH3BGRL2, SH3BGRL3, SH3GLB1, SHC1, SHKBP1, SHMT2, SHTN1, SIPA1L3, SIRT4, SIRT6, SIRT7, SKA1, SKIC8, SKP1,
SKP2, SLAIN2, SLC16A1, SLC1A4, SLC1A5, SLC25A16, SLC25A18, SLC25A38, SLC25A40, SLC25A5, SLC25A5-AS1, SLC25A53, SLC2A1, SLC30A5, SLC30A6, SLC33A2, SLC35A3, SLC35F2, SLC37A3, SLC39A11, SLC45A4, SLC52A2, SLC7A6OS, SLC9B1, SLX9,
SMAD6, SMARCB1, SMC4, SMG8, SNCG, SNHG10, SNHG11, SNHG20, SNHG7, SNORA16A, SNORA17A, SNORA24, SNORA57, SNORD111B, SNORD113-9, SNORD114-22, SNORD114-29, SNORD17, SNORD1C, SNORD25, SNORD52, SNORD96B, SNRNP70, SNRPB2, SNRPD1,
SNRPD2, SNRPE, SNRPF, SNU13, SNW1, SNX14, SNX17, SNX3, SOCS2, SOCS4, SOSTDC1, SP9, SPATA20, SPATA7, SPDL1, SPECC1, SPHK2, SPI1, SPIN2B, SPOP, SPRYD4, SPTY2D1, SRBD1, SREK1, SREK1IP1,
SRFBP1, SRGN, SRRM2, SRRM3, SRSF1, SRSF10, SRSF11, SRSF3, SRSF4, SRSF6, SRSF8, SS18L2, SSBP2, SSNA1, STAM, STARD10, STAT1, STEAP1, STK25, STOML1, STOML2, STRN3, STUB1, STX18, STX18-AS1,
STX5, STX8, STXBP3, SUGP1, SUMF2, SUMO1, SUPT4H1, SWT1, SYCE2, SYMPK, SYP, SYS1, SYS1-DBNDD2, SYTL1, TADA1, TAF11, TAF13, TAF1A, TAF1B, TAF1C, TAF7, TALDO1, TANGO6, TARS1, TATDN1,
TATDN3, TBC1D19, TBC1D22B, TBCB, TBCD, TBCE, TBXAS1, TCEA1, TCEAL9, TCF12, TCF7L2, TCIRG1, TCTA, TCTN3, TEFM, TEKT4P2, TESMIN, TFAP4, TFB2M, TFCP2, TFR2, TGOLN2, THADA, THAP1, THAP7-AS1,
THEM4, THNSL1, THOC6, THSD1P1, THUMPD1, THYN1, TIMCC, TIMM10B, TIMM17A, TIMM17B, TK1, TK2, TLCD1, TLE4, TLE6, TMED2, TMEM101, TMEM102, TMEM106C, TMEM109, TMEM116, TMEM126A, TMEM126B, TMEM127, TMEM147,
TMEM14C, TMEM154, TMEM167B, TMEM170A, TMEM179B, TMEM198B, TMEM222, TMEM25, TMEM39B, TMEM41A, TMEM51, TMEM53, TMEM60, TMEM87A, TMEM94, TMEM98, TMT1A, TMT1B, TMUB2, TNFRSF10A, TNFRSF10B, TNFRSF19, TNFRSF1A, TNPO2, TNPO3,
TOB2, TOE1, TOMM20, TOMM5, TOMM6, TOMM7, TOP3B, TOR1A, TOR1AIP1, TOR1AIP2, TOX4, TP53BP1, TPD52L1, TPH2, TPI1P2, TPK1, TPP1, TPRKB, TPT1, TPTEP1, TPX2, TRAF3IP2-AS1, TRAF6, TREX1, TRIAP1,
TRIB1, TRIM21, TRIM3, TRIM4, TRIM58, TRIP11, TRIP4, TRIT1, TRMT10C, TRMT13, TRMT1L, TRMT2A, TRNAU1AP, TROAP, TRPS1, TRPT1, TRUB1, TSC1, TSC22D4, TSFM, TSHZ1, TSLIG1, TSLIG3B, TSNAX, TSNAX-DISC1,
TSPAN31, TSPAN4, TTC17, TTC21A, TTC31, TTLL5, TUBB4B, TUBD1, TUBG1, TUBGCP3, TUT1, TWF2, TXNDC12, TXNDC2, TXNRD1, U2SURP, UBC, UBE2A, UBE2F, UBE2F-SCLY, UBE2G2, UBE2L3, UBE2T, UBE2V1, UBE4A,
UBFD1, UBL5, UBL7, UBR1, UBTF, UBXN4, UBXN6, UCHL5, UCK2, UEVLD, UIMC1, UNC45A, UPF3B, UQCC1, UQCRQ, URB1, URB2, URM1, UROD, USP2, USP3, USP34, USP36, USP40, UTP14A,
UTP25, UTP6, VAT1, VCP, VEZT, VHL, VKORC1, VMA22, VPS13B, VPS13D, VPS25, VPS28, VPS36, VPS39, VPS72, VRK2, VTRNA1-1, VTRNA1-2, VTRNA1-3, VTRNA2-1, WARS1, WASHC5, WBP11, WBP2, WDHD1,
WDR18, WDR24, WDR25, WDR27, WDR31, WDR4, WDR41, WDR43, WDR45B, WDR55, WDR70, WDR75, WDTC1, WEE1, WFDC3, WRAP73, WSCD2, WWOX, XKR9, XRN2, XTBD1, XXYLT1, XYLB, YBEY, YIPF2,
YIPF3, YIPF6, YTHDC2, YWHAZ, YY1, YY1AP1, ZBED8L, ZBTB17, ZBTB26, ZC3H10, ZC3H4, ZC3H8, ZC3HC1, ZCCHC17, ZCCHC4, ZCCHC8, ZCCHC9, ZDHHC4, ZEB1, ZEB1-AS1, ZFC3H1, ZFHX2, ZFP37, ZFPL1, ZKSCAN4,
ZMPSTE24, ZMYM1, ZMYM3, ZNF100, ZNF101, ZNF121, ZNF136, ZNF142, ZNF160, ZNF17, ZNF205, ZNF211, ZNF22, ZNF221, ZNF222, ZNF223, ZNF225, ZNF230, ZNF235, ZNF260, ZNF276, ZNF280A, ZNF280C, ZNF280D, ZNF282,
ZNF283, ZNF317, ZNF331, ZNF335, ZNF33B, ZNF343, ZNF354B, ZNF37BP, ZNF398, ZNF408, ZNF420, ZNF425, ZNF426, ZNF436, ZNF44, ZNF446, ZNF45, ZNF460, ZNF474, ZNF485, ZNF490, ZNF513, ZNF526, ZNF543, ZNF546,
ZNF555, ZNF562, ZNF565, ZNF569, ZNF575, ZNF585A, ZNF585B, ZNF586, ZNF587, ZNF593, ZNF619, ZNF622, ZNF628, ZNF638, ZNF641, ZNF644, ZNF649, ZNF669, ZNF674, ZNF681, ZNF684, ZNF687, ZNF689, ZNF691, ZNF696,
ZNF697, ZNF714, ZNF746, ZNF747, ZNF76, ZNF764, ZNF770, ZNF774, ZNF777, ZNF778, ZNF780A, ZNF785, ZNF786, ZNF789, ZNF799, ZNF800, ZNF808, ZNF816, ZNF816-ZNF321P, ZNF823, ZNF837, ZNF839, ZNHIT6, ZNRF2, ZRANB2,
ZSCAN26, ZSCAN32, ZSCAN9
